microRNA set: Exosc4
Species: Mus musculus
Database: miEAA, miRTarBase mature

microRNAs (16):
- mmu-miR-10a-5p
- mmu-miR-10b-5p
- mmu-miR-1195
- mmu-miR-139-5p
- mmu-miR-290a-5p
- mmu-miR-292a-5p
- mmu-miR-298-5p
- mmu-miR-3082-5p
- mmu-miR-3089-5p
- mmu-miR-339-5p
- mmu-miR-5135
- mmu-miR-665-3p
- mmu-miR-706
- mmu-miR-709
- mmu-miR-759
- mmu-miR-804
